Relations of Homo sapiens TTF1 in curated interaction databases, through Pathway Commons

TTF1 interacts with ABT1 (BioGRID) [PMID 33961781]; ADARB1 (BioGRID) [PMID 33961781]; ANOS1 (BioGRID) [PMID 33961781]; ATF2 (BIND) [PMID 15546613]; BAZ2A (BioGRID) [PMID 15292447]; CAVIN1 (BioGRID/HPRD) [PMID 9582279]; CCDC137 (BioGRID) [PMID 33961781]; CDKN2A (BioGRID) [PMID 22383580]; CNBP (IntAct/BioGRID) [PMID 28514442, 33961781]; DDA1 (BioGRID) [PMID 37689310]; DGCR8 (IntAct/BioGRID) [PMID 28514442, 33961781]; E2F1 (BIND) [PMID 11799067]; E2F4 (BIND) [PMID 11799067, 15525513, 15782160]; ESR1 (IntAct/BioGRID) [PMID 31527615]; ESR2 (BioGRID) [PMID 29509190]; FGFBP1 (BioGRID) [PMID 33961781]; FMR1 (IntAct) [PMID 31413325]; FOXL2 (IntAct/BioGRID) [PMID 25609649]; GPATCH4 (IntAct/BioGRID) [PMID 28514442, 33961781]; GPSM2 (IntAct/BioGRID) [PMID 26496610]; H1-1 (BioGRID) [PMID 33961781]; H1-4 (BioGRID) [PMID 33961781]; H1-6 (IntAct/BioGRID) [PMID 28514442, 33961781]; H2BC21 (IntAct/BioGRID) [PMID 30021884]; H4C1 (BioGRID) [PMID 30804502].
TTF1 interacts with H4C11 (BioGRID) [PMID 30804502]; H4C12 (BioGRID) [PMID 30804502]; H4C13 (BioGRID) [PMID 30804502]; H4C14 (BioGRID) [PMID 30804502]; H4C15 (BioGRID) [PMID 30804502]; H4C16 (BioGRID) [PMID 30804502]; H4C2 (BioGRID) [PMID 30804502]; H4C3 (BioGRID) [PMID 30804502]; H4C4 (BioGRID) [PMID 30804502]; H4C5 (BioGRID) [PMID 30804502]; H4C6 (BioGRID) [PMID 30804502]; H4C8 (BioGRID) [PMID 30804502]; H4C9 (BioGRID) [PMID 30804502]; HDLBP (BioGRID) [PMID 36244648]; HNRNPL (BioGRID) [PMID 28611215]; HSPD1 (IntAct/BioGRID) [PMID 30021884]; IL17B (BioGRID) [PMID 33961781]; ILF3 (BioGRID) [PMID 33961781]; JUN (BIND) [PMID 15546613]; KAT2B (BioGRID/HPRD) [PMID 11250901]; KRR1 (BioGRID) [PMID 33961781]; LYAR (BioGRID) [PMID 33961781]; MAGEB2 (BioGRID) [PMID 33961781]; MDM2 (BioGRID) [PMID 22383580]; MECP2 (BIND) [PMID 14633992].
TTF1 interacts with MKI67 (IntAct/BioGRID) [PMID 26949251]; MYBBP1A (BioGRID) [PMID 33961781]; NCOR1 (BIND) [PMID 15729358]; NCOR2 (BIND) [PMID 15729358]; NEIL1 (BioGRID) [PMID 33961781]; NFATC3 (HPRD) [PMID 15173172]; NIFK (BioGRID) [PMID 26186194]; NLRP2 (IntAct/BioGRID) [PMID 26496610]; NOP2 (BioGRID) [PMID 33961781]; NOP56 (BioGRID) [PMID 34079125]; NPM1 (BioGRID) [PMID 33961781]; NPM3 (BioGRID) [PMID 33961781]; NR2C2 (BioGRID) [PMID 30463901]; NUP43 (BioGRID) [PMID 26912792]; OASL (BioGRID) [PMID 33961781]; PIAS2 (BIND) [PMID 15580267]; PNMA8A (BioGRID) [PMID 33961781]; POLR1E (BioGRID) [PMID 34079125]; POLR1G (BioGRID) [PMID 34079125]; POLR2A (BIND) [PMID 15899964]; PRKRA (BioGRID) [PMID 33961781]; PRR11 (IntAct/BioGRID) [PMID 26186194, 28514442, 33961781]; PSMD14 (BioGRID) [PMID 30745168]; PURG (BioGRID) [PMID 33961781]; RAF1 (BioGRID) [PMID 36244648].
TTF1 interacts with RARA (BioGRID) [PMID 33961781]; RBL2 (BIND) [PMID 15525513]; RBM19 (BioGRID) [PMID 33961781]; RBM34 (IntAct/BioGRID) [PMID 28514442, 33961781]; RBM4B (BioGRID) [PMID 33961781]; REXO4 (BioGRID) [PMID 33961781]; RNASEH2A (IntAct/BioGRID) [PMID 26496610]; RPL10A (BioGRID) [PMID 33961781]; RPL11 (BioGRID) [PMID 33961781]; RPL13 (BioGRID) [PMID 33961781]; RPL13A (BioGRID) [PMID 33961781]; RPL14 (IntAct/BioGRID) [PMID 26186194, 28514442, 33961781]; RPL15 (BioGRID) [PMID 33961781]; RPL17 (BioGRID) [PMID 33961781]; RPL18A (IntAct/BioGRID) [PMID 28514442, 33961781]; RPL23A (BioGRID) [PMID 33961781]; RPL23AP32 (BioGRID) [PMID 33961781]; RPL28 (BioGRID) [PMID 33961781]; RPL3 (BioGRID) [PMID 33961781]; RPL30 (IntAct/BioGRID) [PMID 28514442, 33961781]; RPL31 (BioGRID) [PMID 33961781]; RPL35 (BioGRID) [PMID 33961781]; RPL36 (BioGRID) [PMID 33961781]; RPL37A (IntAct/BioGRID) [PMID 28514442]; RPL4 (BioGRID) [PMID 33961781].
TTF1 interacts with RPL7A (BioGRID) [PMID 33961781]; RPL8 (BioGRID) [PMID 33961781]; RPLP0 (BioGRID) [PMID 33961781]; RPS10 (BioGRID) [PMID 33961781]; RPS14 (IntAct/BioGRID) [PMID 28514442, 33961781]; RPS19 (BioGRID) [PMID 33961781]; RPS2 (BioGRID) [PMID 33961781]; RPS3A (BioGRID) [PMID 33961781]; RPS6 (BioGRID) [PMID 33961781]; RPSA (BioGRID) [PMID 33961781]; SIRT7 (BioGRID) [PMID 22586326]; SMAD1 (IntAct/BioGRID/HPRD) [PMID 15231748]; SMAD7 (IntAct/BioGRID/HPRD) [PMID 15231748]; SPON2 (HPRD) [PMID 11532953]; SRP14 (BioGRID) [PMID 33961781]; SRPK3 (BioGRID) [PMID 33961781]; SRSF5 (BioGRID) [PMID 33961781]; SRSF6 (BioGRID) [PMID 33961781]; SURF6 (BioGRID) [PMID 33961781]; TAF1 (BIND) [PMID 15899964]; TNFRSF1B (BioGRID) [PMID 33961781]; UTP23 (BioGRID) [PMID 33961781]; VPS26B (IntAct/BioGRID) [PMID 26496610]; WDR46 (BioGRID) [PMID 28514442, 33961781]; ZBTB47 (BioGRID) [PMID 33961781].
TTF1 interacts with ZC3H10 (BioGRID) [PMID 33961781]; ZC3H3 (BioGRID) [PMID 33961781]; ZNF346 (BioGRID) [PMID 33961781]; ZNF467 (BioGRID) [PMID 33961781]; ZNF48 (BioGRID) [PMID 33961781]; ZNF668 (BioGRID) [PMID 33961781].